CLOFIBRIC ACID
Homo sapiens, Probes & Drugs

Targets (9):
- MEN1 (menin 1): biochemical pActivity 4.35
- CYP1A2 (cytochrome P450 family 1 subfamily A member 2): biochemical pActivity 4.4
- FABP2 (fatty acid binding protein 2): biochemical pActivity 4.75
- MAPT (microtubule associated protein tau): biochemical pActivity 4.35
- PPARA (peroxisome proliferator activated receptor alpha): biochemical pActivity 4.3; cellular pActivity 4.3
- CYP2D6 (cytochrome P450 family 2 subfamily D member 6 (gene/pseudogene)): biochemical pActivity 5.3
- AMPC: biochemical pActivity 6.2
- KMT2A (lysine methyltransferase 2A): biochemical pActivity 4.35
- CYP3A4 (cytochrome P450 family 3 subfamily A member 4): biochemical pActivity 4.6
